# FGG

Organism: Homo sapiens
Source: miEAA, miRTarBase mature

microRNAs (21):
hsa-miR-623, hsa-miR-5008-5p, hsa-miR-6866-3p, hsa-miR-4673, hsa-miR-29c-3p, hsa-miR-6089, hsa-miR-6864-3p, hsa-miR-4755-3p, hsa-miR-6780b-3p, hsa-miR-409-3p, hsa-miR-1304-5p, hsa-miR-3672, hsa-miR-6765-5p, hsa-miR-29b-3p, hsa-miR-29a-3p, hsa-miR-4780, hsa-miR-188-5p, hsa-miR-769-5p, hsa-miR-144-3p, hsa-miR-4786-5p, hsa-miR-4645-5p
